Organism: Homo sapiens
Source: Enrichr library Rare Diseases AutoRIF ARCHS4 Predictions
Set type: genes associated with a disease
Resource: https://amp.pharm.mssm.edu/geneshot/

Genes (200):
ABCA2, ABR, ACAP3, ADAM11, ADD1, ADGRB2, ADORA1, AGAP3, AK5, ANKRD24, APP, ARF3, ARHGAP35, ARHGEF10L, ARHGEF11, ARHGEF17, ARHGEF25, ARL8A, ASPNAT, ATN1, ATP1A3, ATP2A2, ATP2B2, ATP6V0A1, ATRN,
ATXN7L3, B3GAT1, BCL2L2, BRSK1, CADM3, CALM3, CAMK2A, CAMKK2, CAMTA2, CD81, CD99L2, CDC42BPB, CDC50A, CEP170B, CHN1, CLIP2, CLIP3, CLPTM1, CLSTN3, CNTNAP1, COBL, CPLX2, CTIF, CYFIP1, DAB2IP,
DAGLA, DCTN1, DIRAS1, DKK3, DLG4, DNAJB2, DNAJC5, DNM1, DYNC1H1, DYNLL2, EPB41L1, EPB41L3, FAIM2, FAM131B, FAM163B, FAM168A, FAM168B, FAM20C, FBXL16, GAA, GABARAPL1, GABBR1, GAS7, GDI1, GNAO1,
GNB1, GPR107, GPRC5B, GRIN1, GRINA, HCN2, HDLBP, HTRA1, IDS, IGSF8, IQSEC2, ITGB5, ITPK1, KCNJ4, KCNJ9, KCNMA1, KCTD2, KIAA0513, KIF13A, KIF1A, KIF1C, KIF5A, KLC2, LAMB2, LAMP1,
LGI3, LMTK3, LRP1, LYNX1, MAP1A, MAP3K10, MAP4, MAPK8IP1, MAPRE3, MEGF8, MINK1, MPRIP, MRAS, MTCL2, MTSS2, MTURN, NACC2, NCDN, NCOR2, NCS1, NDRG2, NDST1, NFE2L1, NFIX, NGEF,
NPTN, NPTXR, NRXN2, NUCB1, PACSIN1, PCDHGC5, PDXK, PDZD4, PHLDB1, PHYHIP, PIP5K1C, PKD1, PLEKHM2, PPP2R2C, PPP3R1, PRKACA, PRKAR1B, PSD, RAB11FIP5, RAB6B, RAP1GAP, RP5-1187M17.10, RTN4, RUSC2, SASH1,
SBF1, SCARB2, SELENON, SIRPA, SKI, SLC12A4, SLC12A5, SLC17A7, SLC22A17, SLC25A23, SLC6A17, SNCB, SNPH, SORT1, SPRYD3, SPTAN1, SPTBN1, SPTBN4, STX1B, SYN1, SYN2, SYNPO, TAOK2, TEF, TFE3,
THRA, THY1, TIMP2, TLN2, TMEM127, TMEM151B, TMEM184B, TMEM63B, TNS3, TOLLIP, TOM1L2, TPPP, TRIO, TSPAN9, TTYH3, UNC13A, WDFY3, YWHAG, YWHAH, ZBTB47, ZC3H7B, ZCCHC24, ZER1, ZHX3, ZNF358

Gene set: Dementia familial Danish
